# Smurf1 (SMAD specific E3 ubiquitin protein ligase 1)

Organism: Mus musculus
Source: TFLink, small-scale evidence

Targets (1):
- Smad6 (SMAD family member 6): inferred by curator [TRRUST]; PMID 17215250, 29087512
